Transcription factor: HMX1 (H6 family homeobox 1)
Species: Homo sapiens
Database: ChEA3 tissue library, ovary
Content: genes co-expressed with the factor in samples of this tissue

Co-expressed genes (300):
DNAJC5G, TRIM54, IL38, CORT, METTL25B, AC007325.2, ITGB3, PRODH, UBE2Q1, HHEX, CLDN2, LBH, ZGLP1, CCM2L, RPL38P4, RP11-616K6.1, RP11-811I15.1, RAB11FIP1, CRYM, RP11-497K15.1, PADI1, GAL3ST1, TINAGL1, MTND4P19, NEURL1,
FOXE1, ICAM3, KLHDC7A, RAPGEF3, AHCYP5, KCNJ16, ICAM5, AC234582.2, MROH5, NFKB2, GSTA8P, PRAMEF26, EIF4EBP1, XXBAC-BPG34I8.3, GUCY2EP, FGF18, SLCO4A1, NPM1P47, PPP1R14A, CLEC4E, SULT1C2, RP11-309L24.4, CELA3A, CCDC92B, RP11-493L12.6,
RP11-520P18.1, MNMIP1, KNDC1, CXCL16, PTP4A1P4, RCC2P1, RARRES2P2, ATP5F1AP1, LIF, RBCK1, IGFN1, RP11-863K10.4, SH2D4B, RP11-356M20.1, AC254788.1, DHRS13, CKS1BP7, SLC17A3, NYAP1, SULT1C4, RP11-813N20.2, RIMKLB, ANXA4, MRPS11P1, IGFBP1,
AC008069.2, MRPL24, GPR15, UNC119, PPP1R1A, AC104532.2, PRAMEF9, AC009502.1, IGLV3-29, PAX8, CTB-147C22.3, AL022344.2, CYP2C60P, QPRT, TEX19, HDGF, ITGAD, RP11-203P23.2, TMEFF1, EBI3, BAIAP2L2, GDF15, RBMX2P1, HOXD4, RP11-388K12.3,
HOXD9, GDA, ALOX12B, HS6ST1, IFNL3, PPP1R3G, CYBA, NKX2-4, PYGO2, CCND3, GPRC5C, BRF2, GS1-259H13.13, BBC3, CSH1, RP11-5A19.5, NPTXR, YY1AP1, CSF1, TRNP1, PRCC, MFAP5, DPPA2, SMAD3, RP11-350E12.4,
EFHD1, CHRD, RP11-702H23.2, RAP2CP1, CGB7, FXYD2, RP11-438L7.3, ISM2, H1-0, IFI35, CDH16, UTF1, RNF167, DGCR6, FXYD6-FXYD2, WSB1, RPL23AP92, FLYWCH1, DAP3, CENPVL1, RP11-141O19.1, HOXD1, GXYLT1P6, HCG4P11, RP11-170N16.1,
NEURL3, PRAME, CORO6, ENO2, RP13-210D15.4, PCBD1, METTL21C, FEZF2, TMEM256, AK3P2, IFNL1, SULT1C2P2, KRT223P, SPP1, NUS1P2, RPL22L1, MPI, TNFRSF11B, PITX2, SLC22A31, DNMT3B, ADAR, KIF12, RP11-96C23.12, SLC16A5,
GBA1, TBC1D3G, MLF2, PLPP5, PRRX2, STX3, FTH1P15, KLK10, DUSP5, SRXN1, RBPMS, INPPL1, LSM1, FNTA, MZT1P2, TRIM74, MICE, HAPLN2, PMVK, ASNSP3, CNN2P3, LOC440461, AC094019.4, PABPC1L, PIP5KL1,
PPP2R5B, UBE2Z, ZHX3, SGSM2, AL031664.1, RP11-849F2.10, EPS8L2, HOXD8, PFKFB3, PAQR6, MSTO2P, ZNFX1, SUPT7L, S100A1, MNX1, CYS1, ASPHD1, HMOX1, BRSK2, PAG1, PADI3, STX16, TPRA1, MTA1, AHSA2P,
KRTCAP2, RP11-752G15.4, AC234582.1, UBL4B, PANX2, WARS1, AMY1C, ABCC3, GRIA2, BATF2, MTND4LP14, GARS1, KHDC4, NSD3, SEMA4B, ICAM1, RP11-304F15.5, SLC15A4, NPM1P17, SH2B2, CTB-60B18.22, KRT27, ANKRD33B, RP11-466H18.1, TCN2,
PLPBP, RBP3, IFNB1, TTC7A, MEOX1, MOCS1, SPRY1, VDAC3, DDHD2, CTD-3074O7.11, LCN1P1, URGCP-MRPS24, ZNRF2P1, SQSTM1, OGDHL, ACADVL, MRPL33, CTD-2235C13.1, AC011933.2, CAMK2N2, TRMT61B, C12orf75, UXS1, RP11-256K7.1, KLK13,
OGT, IGLVI-63, HNF1B, CTNS, MT-ND4, NT5C2, TPD52, SLC2A4RG, TCF15, ANXA11, PTGS1, AMIGO2, PPIAP26, PIR, MTX1, PSORS1C2, UNC93A, CH17-431G21.1, AC009336.19, LIPT2, IGLV3-26, KIRREL1, ADM5, AC004383.3, SLC26A11
